# positive regulation of fructose 1,6-bisphosphate metabolic process

Organism: Rattus norvegicus
Source: Gene Ontology annotations
Aspect: biological process
Evidence codes: ISO sequence orthology

Any process that increases the rate, frequency or extent of fructose 1,6-bisphosphate metabolism. Fructose 1,6-bisphosphate metabolism is the chemical reactions and pathways involving fructose 1,6-bisphosphate, also known as FBP. The D enantiomer is a metabolic intermediate in glycolysis and gluconeogenesis.

Genes annotated directly (1):
- Ifng (interferon gamma): involved in, ISO

Identifier: GO:0060552
Parent terms: is a positive regulation of phosphorus metabolic process
Regulates: positively regulates fructose 1,6-bisphosphate metabolic process
